Disease: Neurofibromatosis-Noonan syndrome
Species: Homo sapiens
Database: Orphanet rare diseases and associated genes
Description: Neurofibromatosis-Noonan syndrome (NFNS) is a RASopathy and a variant of neurofibromatosis type 1 (NF1) characterized by the combination of features of NF1, such as café-au-lait spots, iris Lisch nodules, axillary and inguinal freckling, optic nerve glioma and multiple neurofibromas, and Noonan syndrome (NS), such as short stature, typical facial features (hypertelorism, ptosis, downslanting palpebral fissures, low-set posteriorly rotated ears with a thickened helix, and a broad forehead), congenital heart defects and unusual pectus deformity. As these three entities have significant phenotypic overlap, molecular genetic testing is often necessary for a correct diagnosis (such as when café-au-lait spots are present in patients diagnosed with NS).
Identifier: ORPHA:638
Parent terms: is a Noonan syndrome and Noonan-related syndrome; is a Malformation syndrome with hamartosis; is a Genetic skin tumor or hamartoma; is a Genetic hyperpigmentation of the skin; is a Inherited cancer-predisposing syndrome; is a Hyperpigmentation of the skin; is a Rare skin tumor or hamartoma

Associated genes (2):
- MAP2K2 (mitogen-activated protein kinase kinase 2): disease-causing germline mutation(s), PMID:24311457
- NF1 (neurofibromin 1): disease-causing germline mutation(s), PMID:22847776
